Organism: Xenopus tropicalis
Source: Gene Ontology annotations
Aspect: biological process
Evidence codes: ISS sequence or structural similarity

Genes annotated directly (1):
- cnot1 (CCR4-NOT transcription complex subunit 1): acts upstream of or within, ISS

GO term: negative regulation of retinoic acid receptor signaling pathway
Any process that stops, prevents, or reduces the frequency, rate or extent of retinoic acid receptor signaling pathway activity.
Identifier: GO:0048387
Synonyms: down regulation of retinoic acid receptor signaling pathway; down-regulation of retinoic acid receptor signaling pathway; downregulation of retinoic acid receptor signaling pathway; negative regulation of RAR signaling pathway; negative regulation of RAR signalling pathway; negative regulation of retinoic acid receptor signalling pathway
Parent terms: is a regulation of retinoic acid receptor signaling pathway; is a negative regulation of intracellular signal transduction
Regulates: negatively regulates retinoic acid receptor signaling pathway
